primary ovarian insufficiency 2A
Caenorhabditis elegans, Alliance of Genome Resources disease annotations

A primary ovarian insufficiency that has material basis in mutation in the DIAPH2 gene on chromosome Xq22.

Identifier: DOID:0080858
Synonyms: DIAPH2-RELATED CONDITION; POF2A; premature ovarian failure 2A
Parent terms: is a X-linked dominant disease; is a primary ovarian insufficiency
Evidence codes: IEA electronic annotation

Associated genes (1):
- cyk-1 (WAPL domain-containing protein): implicated via orthology, IEA based on DIAPH2 (Hsa)
